Organism: Mus musculus
Source: miEAA, GO Annotations indirect mature

microRNAs (19):
mmu-miR-466l-5p mmu-miR-466i-5p mmu-miR-3473a mmu-miR-1843a-5p mmu-miR-5123 mmu-miR-882 mmu-miR-185-5p mmu-miR-1912-3p mmu-miR-126a-5p mmu-miR-7b-5p mmu-miR-1964-5p mmu-miR-695 mmu-miR-329-3p mmu-miR-362-3p mmu-miR-466k mmu-miR-542-3p mmu-miR-7a-5p mmu-miR-3100-3p mmu-miR-466d-5p

microRNA set: fatty-acyl-CoA synthase activity (GO:0004321)
